TG(18:3(9Z,12Z,15Z)/20:3(5Z,8Z,11Z)/18:4(6Z,9Z,12Z,15Z))
Homo sapiens, Harmonizome dataset HMDB Metabolites of Enzymes

Link: http://www.hmdb.ca/metabolites/HMDB55233
Set type: metabolite
Association: protein-metabolite associations by manual literature curation
Measurement: association by literature curation

Genes (34):
- MTTP (microsomal triglyceride transfer protein)
- LIPE (lipase E, hormone sensitive type)
- P4HB (prolyl 4-hydroxylase subunit beta)
- CPT1A (carnitine palmitoyltransferase 1A)
- MOGAT3 (monoacylglycerol O-acyltransferase 3)
- PNPLA3 (patatin like domain 3, 1-acylglycerol-3-phosphate O-acyltransferase)
- LIPA (lipase A, lysosomal acid type)
- MOGAT2 (monoacylglycerol O-acyltransferase 2)
- CPT1B (carnitine palmitoyltransferase 1B)
- LIPF (lipase F, gastric type)
- CPT2 (carnitine palmitoyltransferase 2)
- APOA4 (apolipoprotein A4)
- SLC27A1 (solute carrier family 27 member 1)
- CETP (cholesteryl ester transfer protein)
- PNLIPRP1 (pancreatic lipase related protein 1)
- MOGAT1 (monoacylglycerol O-acyltransferase 1)
- LIPC (lipase C, hepatic type)
- DGAT1 (diacylglycerol O-acyltransferase 1)
- APOA5 (apolipoprotein A5)
- APOC3 (apolipoprotein C3)
- PNLIPRP2 (pancreatic lipase related protein 2 (gene/pseudogene))
- CD36 (CD36 molecule (CD36 blood group))
- PLB1 (phospholipase B1)
- APOB (apolipoprotein B)
- CEL (carboxyl ester lipase)
- CES1 (carboxylesterase 1)
- MGLL (monoglyceride lipase)
- APOE (apolipoprotein E)
- DGAT2 (diacylglycerol O-acyltransferase 2)
- PNLIP (pancreatic lipase)
- APOA1 (apolipoprotein A1)
- PNPLA4 (patatin like domain 4, phospholipase and triacylglycerol lipase)
- LPL (lipoprotein lipase)
- LIPG (lipase G, endothelial type)
